positive regulation of calcium-dependent cell-cell adhesion
Mus musculus, Gene Ontology annotations

Any process that activates or increases the frequency, rate or extent of calcium-dependent cell-cell adhesion.

Identifier: GO:0046587
Synonyms: up regulation of calcium-dependent cell-cell adhesion; up-regulation of calcium-dependent cell-cell adhesion; upregulation of calcium-dependent cell-cell adhesion
Parent terms: is a positive regulation of cell-cell adhesion; is a regulation of calcium-dependent cell-cell adhesion
Regulates: positively regulates calcium-dependent cell-cell adhesion
Aspect: biological process
Evidence codes: IMP mutant phenotype

Genes annotated directly (1):
- Kifap3 (kinesin-associated protein 3): acts upstream of or within, IMP PMID:15834408
